GO term: mitochondrial inner membrane peptidase complex
Species: Nakaseomyces glabratus CBS 138
Database: Gene Ontology annotations
Description: Protease complex of the mitochondrial inner membrane, consisting of at least two subunits, involved in processing of both nuclear- and mitochondrially-encoded proteins targeted to the intermembrane space.
Identifier: GO:0042720
Synonyms: mitochondrion inner membrane peptidase complex
Parent terms: is a inner mitochondrial membrane protein complex; is a serine-type endopeptidase complex
Aspect: cellular component
Evidence codes: IEA electronic annotation

Genes annotated directly (1):
- CAGL0B03608g: part of, IEA
